Set: easy fatigability
Species: Homo sapiens
Database: Harmonizome dataset HPO Gene-Disease Associations
Description: Increased susceptibility to fatigue. (Human Phenotype Ontology, HP_0003388)
Link: http://compbio.charite.de/hpoweb/showterm?id=HP:0003388
Set type: phenotype
Association: gene-phenotype associations by mapping disease genes to disease phenotypes
Measurement: association by data aggregation

Genes (18):
- AGK (acylglycerol kinase)
- AGRN (agrin)
- BAG3 (BAG cochaperone 3)
- CHRNA1 (cholinergic receptor nicotinic alpha 1 subunit)
- CHRNB1 (cholinergic receptor nicotinic beta 1 subunit)
- CHRND (cholinergic receptor nicotinic delta subunit)
- CHRNE (cholinergic receptor nicotinic epsilon subunit)
- COLQ (collagen like tail subunit of asymmetric acetylcholinesterase)
- DNM2 (dynamin 2)
- DOK7 (docking protein 7)
- GFPT1 (glutamine--fructose-6-phosphate transaminase 1)
- MGME1 (mitochondrial genome maintenance exonuclease 1)
- MUSK (muscle associated receptor tyrosine kinase)
- PNPLA2 (patatin like domain 2, triacylglycerol lipase)
- POMT1 (protein O-mannosyltransferase 1)
- RAPSN (receptor associated protein of the synapse)
- STIM1 (stromal interaction molecule 1)
- TGFB1 (transforming growth factor beta 1)
